Cediranib
Homo sapiens, DSigDB

Evidence: kinase inhibitor profiling, Roche panel

Targets (5):
- FLT4 (fms related receptor tyrosine kinase 4): Ki 6.30957 nM
- FGFR3 (fibroblast growth factor receptor 3): Ki 12.5893 nM
- FLT1 (fms related receptor tyrosine kinase 1): Ki 7.94328 nM
- RET (ret proto-oncogene): Ki 10.0 nM
- PDGFRA (platelet derived growth factor receptor alpha): Ki 10.0 nM
